microRNA set: mir-451
Species: Mus musculus
Database: miEAA, miRBase Family precursor

microRNAs (2):
mmu-mir-451a mmu-mir-451b
